Transcription factor: lin-61 (Protein lin-61)
Species: Caenorhabditis elegans
Database: TFLink, small- and large-scale evidence

Targets (362):
pdi-2, ubr-5, cyb-3, enu-3.2, clec-125, fdgt-1, gbas-1, cJTB-like, ntl-11, rmh-2, his-2, rmd-1, unc-103, supr-1, nep-18, glh-4, egg-5, xrn-2, cye-1, bub-1, elks-1, gon-14, cyb-2.1, oac-1, gln-5,
best-13, mcm-6, enu-3.3, cct-8, fbxa-77, dhc-1, pck-2, ttr-24, inft-2, lin-9, set-11, vab-19, ddx-35, spd-5, dnj-13, imp-2, unc-85, smi-1, pqn-42, mcm-3, ran-1, hpo-9, nduf-2.2, dyf-19, egg-4,
pdi-3, snr-4, act-1, acd-5, kin-29, cbp-1, ttr-25, ubc-6, droe-4, fat-1, nmat-2, ptr-22, plrg-1, cnk-1, col-52, mel-32, rpl-14, dohh-1, zfp-1, phf-31, cisd-3.2, xbx-4, dnj-15, mppa-1, fip-1,
hum-2, sas-5, nhr-49, mboa-6, npp-25, mig-14, ints-11, klp-16, efl-1, col-106, tasp-1, ech-4, jtr-1, slc-17.6, mel-28, tbc-14, eaf-1, prx-1, duo-1, lin-46, col-63, nspf-1, hmg-6, lin-61, fld-1,
ego-2, sft-1, irk-3, zyg-11, scc-2, icp-1, fut-4, atg-10, nadk-2, uaf-1, ttll-4, ubc-9, oef-1, irld-49, tre-1, sec-31, nlp-25, npp-20, acs-4, ehbp-1, wht-2, tbb-1, aka-1, usp-39, mzt-1,
chat-1, dvc-1, sup-37, gstk-1, gly-6, hxk-3, car-1, spt-4, dnj-11, ndx-1, nos-2, plk-1, jip-1, rps-28, rpn-3, test-1, gpr-1, sre-44, pqn-21, ceh-39, mdh-1, fbxc-50, pqn-83, lep-2, fars-2,
mec-6, par-5, rib-2, dot-1.1, fbxb-100, dlc-1, rnr-2, srx-93, tba-7, fusm-2, ssup-72, mans-1, fil-1, nrd-1, lin-42, egg-1, dnj-29, eme-1, rpl-10L, snpc-3.2, lmtr-5, piit-1, srh-128, czw-1, syp-4,
swsn-3, far-7, npp-3, zip-1, slc-36.2, cox-5B, nhr-80, spe-15, timm-17B.2, lin-65, gsa-1, nhr-114, rpb-6, rab-5, rpl-35, suds-3, ril-1, madf-1, gei-1, acs-19, rnp-2, chaf-2, maph-1.2, enpl-1, mog-4,
pqn-94, uda-1, ttm-5, ttc-7, dhs-8, ser-4, ears-2, frpr-14, rfth-1, fbxa-76, eif-2Bgamma, his-72, klp-7, clec-169, fln-1, ima-2, zhp-4, thoc-3, acs-13, dpy-1, gtsf-1, gsy-1, fipr-29, ins-33, egl-4,
sms-3, fbxa-99, zen-4, mcm-2, nhr-193, nfx-1, gba-2, npp-9, tag-340, eif-2A, par-3, lea-1, mcm-5, hsp-60, best-8, mod-5, zim-1, popl-4, nape-2, irld-50, dad-1, pinn-4, sup-9, ima-1, mac-1,
mcd-1, bmy-1, smr-1, cbd-1, gpd-1, ral-1, cup-14, vha-19, nhl-2, hsp-110, meg-4, dnj-28, wago-4, nstp-10, saeg-1, madf-2, lin-5, par-4, clec-123, srh-170, ltd-1, dhcr-7, glh-2, polk-1, par-2,
irld-66, clec-126, act-3, oxy-4, vgln-1, pqn-80, hcp-1, cki-2, bca-2, rpl-37A, hyls-1, npp-6, klf-1, srz-5, gpa-1, syf-2, wee-1.3, aldo-2, nft-1, ubql-1, cyb-2.2, glb-31, swt-4, btb-14, ero-1,
top-2, pstk-1, pola-1, klp-15, coa-5, csr-1, prdx-2, gcy-11, ndnf-1, snt-5, gpd-4, crt-1, dmd-3, grsp-1, ostb-1, lin-15B, set-21, maph-1.3, act-2, sma-4, pde-6, enu-3.1, sms-5, tba-1, hsp-3,
smn-1, skpt-1, srab-12, zer-1, str-93, cec-7, cpg-2, spd-2, rilp-1, adr-1, hda-1, syp-3, mrps-28, fbxa-90, gln-6, cdd-2, npp-18, ugt-40, mdt-15, srh-36, nasp-2, eri-12, coq-3, vamp-8, gck-3,
adpr-1, gcy-35, srz-97, nhr-277, lem-4, rpa-2, enu-3.5, rpa-1, clec-57, fbxa-111, sgo-1, fbxb-106
